Organism: Caenorhabditis elegans
Source: WormBase anatomy annotations

Genes expressed here (4):
- eff-1 (Protein kinase domain-containing protein): WBPaper00005122
- H10E21.1 (Transposase): WBPaper00005281
- pal-1 (Homeobox protein pal-1): WBPaper00004499
- tlp-1 (Zinc finger protein tlp-1): WBPaper00005188

Structure: spike precursor right
Used during embryogenesis to make tail spike, then die
Identifier: WBbt:0004512
Parent terms: is a syncytium precursor; part of tail spike
